Organism: Mus musculus
Source: Gene Ontology annotations
Aspect: molecular function
Evidence codes: IBA biological aspect of ancestor; IDA direct assay; IEA electronic annotation; ISA sequence alignment; ISO sequence orthology; ISS sequence or structural similarity; TAS traceable author statement

Genes annotated directly (14):
- Rn4.5s (4.5S RNA): enables, IDA PMID:2431280
- Khdrbs2 (KH domain containing, RNA binding, signal transduction associated 2): enables, IDA PMID:10077576; IBA
- Rbms3 (RNA binding motif, single stranded interacting protein): enables, IBA; IEA; ISO
- Paip2 (polyadenylate-binding protein-interacting protein 2): enables, ISO PMID:16804161
- Khdrbs1 (KH domain containing, RNA binding, signal transduction associated 1): enables, IBA; IEA; ISO PMID:21984414
- Pabpn1l: enables, IDA PMID:32558204; ISS; IBA; ISA PMID:15083517
- Syncrip (synaptotagmin binding, cytoplasmic RNA interacting protein): enables, IDA PMID:10734137
- Pabpc2: enables, TAS PMID:7893484
- Pabpc1: enables, ISS; IBA; ISO; ISO PMID:16804161; 1 more
- Pabpc1l: enables, TAS PMID:26134869; IBA; ISO
- Zc3h14 (zinc finger CCCH type containing 14): enables, IDA PMID:28666327; IEA; IBA
- Paip2b: enables, ISO PMID:16804161
- Pabpn1: enables, TAS PMID:10862355; IBA
- Ddx3x (DEAD box helicase 3, X-linked): enables, ISS; ISO

Genes annotated directly: enables, ISS; IEA; ISO (4):
Ddx1 Elavl4 Hnrnpu Ppie

Genes annotated directly: enables, ISO (7):
Eif4a3, Eif4a3l1, Eif4a3l2, Hnrnpdl, Larp4, Pabpc4, Pabpc6

Genes annotated directly: enables, IBA (4):
- Pabpc4l
- Pan3
- Rbms1 (RNA binding motif, single stranded interacting protein 1)
- Rbms2 (RNA binding motif, single stranded interacting protein 2)

GO term: poly(A) binding
Binding to a sequence of adenylyl residues in an RNA molecule, such as the poly(A) tail, a sequence of adenylyl residues at the 3' end of eukaryotic mRNA.
Identifier: GO:0008143
Synonyms: poly(A) binding, within an RNA molecule; poly(rA) binding; poly-A binding; polyadenylate binding
Parent terms: is a poly-purine tract binding
